# extrahepatic bile duct carcinoma

Organism: Homo sapiens
Source: Harmonizome dataset DISEASES Text-mining Gene-Disease Association Evidence Scores
Set type: disease
Association: gene-disease associations from automated text-mining of biomedical literature
Measurement: association by text-mining

Genes (50):
FAR2, MGAT4B, AKAP3, MGAT4A, ST3GAL3, MGAT3, MGAT5, MUC1, MUC2, MUC4, SCRT1, ST3GAL4, ST6GAL1, TP53, EBAG9, PBK, CYP4V2, MIXL1, MUC5B, PEBP1, S100P, FSCN3, FSCN2, F2RL1, PCNA,
CD24, CDX2, FSCN1, CDKN1C, MSLN, NRAS, ETS1, PGRMC1, SDC1, KRT7, KRAS, ALPG, ALPP, ALPL, TRIM37, SYP, AFP, KIT, MPIG6B, HRAS, ERCC1, CDH1, CAV1, NCAM1, ENO2
